BRD1
Homo sapiens, miEAA, NPInter mature

microRNAs (76):
hsa-miR-105-3p, hsa-miR-106a-3p, hsa-miR-122-3p, hsa-miR-1276, hsa-miR-1283, hsa-miR-142-3p, hsa-miR-17-3p, hsa-miR-182-3p, hsa-miR-186-3p, hsa-miR-187-3p, hsa-miR-19a-3p, hsa-miR-19b-1-5p, hsa-miR-19b-2-5p, hsa-miR-2052, hsa-miR-20a-3p, hsa-miR-20b-3p, hsa-miR-21-3p, hsa-miR-2115-3p, hsa-miR-223-3p, hsa-miR-23a-3p, hsa-miR-23b-3p, hsa-miR-27b-3p, hsa-miR-3120-3p, hsa-miR-3121-3p, hsa-miR-3144-3p,
hsa-miR-3148, hsa-miR-3171, hsa-miR-330-3p, hsa-miR-335-3p, hsa-miR-338-3p, hsa-miR-340-3p, hsa-miR-34a-3p, hsa-miR-361-3p, hsa-miR-374a-3p, hsa-miR-383-5p, hsa-miR-384, hsa-miR-410-3p, hsa-miR-4311, hsa-miR-4328, hsa-miR-448, hsa-miR-450a-5p, hsa-miR-450b-3p, hsa-miR-507, hsa-miR-518a-3p, hsa-miR-518c-3p, hsa-miR-527, hsa-miR-541-3p, hsa-miR-545-3p, hsa-miR-548a-5p, hsa-miR-548b-3p,
hsa-miR-548c-3p, hsa-miR-548d-3p, hsa-miR-548h-5p, hsa-miR-548i, hsa-miR-548j-5p, hsa-miR-548m, hsa-miR-548n, hsa-miR-548p, hsa-miR-548u, hsa-miR-548w, hsa-miR-551b-3p, hsa-miR-557, hsa-miR-559, hsa-miR-5590-3p, hsa-miR-561-3p, hsa-miR-583, hsa-miR-590-3p, hsa-miR-610, hsa-miR-654-3p, hsa-miR-655-3p, hsa-miR-664a-3p, hsa-miR-875-3p, hsa-miR-885-3p, hsa-miR-890, hsa-miR-9-3p,
hsa-miR-93-3p
